Organism: Macaca mulatta
Source: Gene Ontology annotations
Aspect: molecular function
Evidence codes: IEA electronic annotation

Genes annotated directly (1):
- ABAT (4-aminobutyrate aminotransferase): enables, IEA

GO term: (S)-3-amino-2-methylpropionate:2-oxoglutarate transaminase activity
Catalysis of the reaction: (S)-3-amino-2-methylpropanoate + 2-oxoglutarate = 2-methyl-3-oxopropanoate + L-glutamate.
Identifier: GO:0047298
Synonyms: (S)-3-amino-2-methylpropionate aminotransferase activity; (S)-3-amino-2-methylpropionate transaminase activity
Parent terms: is a transaminase activity
